Myeloid cell, Pancreas, Pancreatic cancer
Mus musculus, CellMarker 2.0

Cell Ontology: CL:0000763
Papers: Identification of Functional Heterogeneity of Carcinoma-Associated Fibroblasts with Distinct IL-6 Mediated Therapy Resistance in Pancreatic Cancer. Cancer discovery 2022 (PMID 35348629)
Tissue: Pancreas
Condition: Pancreatic cancer

Marker genes (1):
- Itgam (integrin alpha M): experiment (PMID 35348629)
